neurodevelopmental disorder with language delay and seizures
Saccharomyces cerevisiae S288C, Alliance of Genome Resources disease annotations

An autosomal recessive intellectual developmental disorder characterized by early-onset seizures and global developmental delay with intellectual disability and speech delay that has material basis in homozygous or compound heterozygous mutation in the TIAM1 gene on chromosome 21q22.

Identifier: DOID:0070444
Synonyms: NEDLDS; TIAM1-RELATED CONDITION
Parent terms: is a autosomal recessive intellectual developmental disorder; is a epilepsy; is a Language Development Disorders
Evidence codes: IEA electronic annotation

Associated genes (1):
- CDC24 (Rho family guanine nucleotide exchange factor CDC24): implicated via orthology, IEA based on sif (Dme)
